RADX (Homo sapiens): relations recorded in curated interaction databases

RADX interacts with AIPL1 (IntAct/BioGRID) [PMID 27173435]; APEX1 (BioGRID) [PMID 34079125]; ASF1A (BioGRID) [PMID 34079125]; BCOR (BioGRID) [PMID 33722704]; CCNF (BioGRID) [PMID 36114006]; CD274 (BioGRID) [PMID 32941674]; CDK8 (IntAct/BioGRID) [PMID 29568061]; CLEC16A (BioGRID) [PMID 36538041]; CTDP1 (IntAct/BioGRID) [PMID 31240132]; DDA1 (BioGRID) [PMID 37689310]; DNAJA2 (BioGRID) [PMID 33961781]; DNAJA4 (IntAct/BioGRID) [PMID 25036637]; DNAJC7 (BioGRID) [PMID 35271311]; DPP8 (BioGRID) [PMID 33961781]; EGLN3 (BioGRID) [PMID 26972000]; FKBP5 (IntAct/BioGRID) [PMID 25036637, 35271311]; GABBR2 (BioGRID) [PMID 33961781]; H2BC10 (BioGRID) [PMID 34079125]; H2BC4 (BioGRID) [PMID 34079125]; H2BC6 (BioGRID) [PMID 34079125]; H2BC7 (BioGRID) [PMID 34079125]; H2BC8 (BioGRID) [PMID 34079125]; H3-3A (BioGRID) [PMID 36089195]; H3-3B (BioGRID) [PMID 36089195]; H3C1 (BioGRID) [PMID 36089195].
RADX interacts with H3C10 (BioGRID) [PMID 36089195]; H3C11 (BioGRID) [PMID 36089195]; H3C12 (BioGRID) [PMID 36089195]; H3C2 (BioGRID) [PMID 36089195]; H3C3 (BioGRID) [PMID 36089195]; H3C4 (BioGRID) [PMID 36089195]; H3C6 (BioGRID) [PMID 36089195]; H3C7 (BioGRID) [PMID 36089195]; H3C8 (BioGRID) [PMID 36089195]; HERC2 (BioGRID) [PMID 25476789]; HEXIM1 (BioGRID) [PMID 29845934]; IFI16 (BioGRID) [PMID 31665637]; LMNA (IntAct/BioGRID) [PMID 29568061]; MAPK6 (IntAct/BioGRID) [PMID 26972000]; MDC1 (BioGRID) [PMID 22990118]; MLH1 (IntAct/BioGRID) [PMID 21516116, 25416956, 27229929, 31515488, 32296183]; NIFK (BioGRID) [PMID 34079125]; NUDCD3 (IntAct/BioGRID) [PMID 25036637]; PINK1 (BioGRID) [PMID 31300519]; PLEKHF2 (IntAct/BioGRID) [PMID 21516116]; PRKN (BioGRID) [PMID 35509820]; RAB8B (BioGRID) [PMID 35271311]; RAPGEF4 (BioGRID) [PMID 33961781]; RIPK4 (IntAct/BioGRID) [PMID 26972000]; RNF43 (BioGRID) [PMID 34702444].
RADX interacts with RPL31 (BioGRID) [PMID 34079125]; SOX6 (IntAct/BioGRID) [PMID 35140242]; TERF2IP (BioGRID) [PMID 34079125]; TP53 (BioGRID) [PMID 32807901]; UFL1 (BioGRID) [PMID 32807901]; USP14 (BioGRID) [PMID 30425250]; WWOX (BioGRID) [PMID 24550385].